GO term: intermediate filament cytoskeleton
Species: Xenopus tropicalis
Database: Gene Ontology annotations
Description: Cytoskeletal structure made from intermediate filaments, typically organized in the cytosol as an extended system that stretches from the nuclear envelope to the plasma membrane. Some intermediate filaments run parallel to the cell surface, while others traverse the cytosol; together they form an internal framework that helps support the shape and resilience of the cell.
Identifier: GO:0045111
Parent terms: is a cytoskeleton
Child terms with annotated genes: intermediate filament (69); neurofilament cytoskeleton (1); postsynaptic intermediate filament cytoskeleton (3)
Aspect: cellular component
Evidence codes: IEA electronic annotation

Genes annotated directly (1):
- dst (dystonin): located in, IEA

Further genes annotated to more specific terms (68):
- krt12.2 (keratin 12, gene 2)
- LOC105945215 (keratin, type I cytoskeletal 15)
- des (desmin, gene 1)
- krt78 (keratin 78, gene 1)
- ppl (periplakin)
- krt8.2 (keratin 8)
- krt57 (keratin 57)
- plec (plectin)
- prph (peripherin)
- synm (synemin)
- krt9 (keratin 9, gene 1)
- krt6b (keratin 6B)
- krt9.2 (keratin 9, gene 2)
- krt12.5 (keratin 12, gene 5)
- nefh (neurofilament heavy chain)
- hes5.3 (hes family bHLH transcription factor 5, gene 3)
- krt78.3 (keratin 78, gene 3)
- LOC116407951 (keratin-3, type I cytoskeletal 51 kDa-like)
- eppk1 (epiplakin 1)
- neff1 (neuronal intermediate filament family member 1)
- krt15 (keratin 15, gene 1)
- krt78.6 (keratin 78, gene 6)
- krt8 (keratin 8, gene 1)
- rtn2 (reticulon 2)
- krt53 (keratin 53)
- krt62 (keratin 62)
- krt78.4 (keratin 78, gene 4)
- krt12 (keratin 12, gene 1)
- krt78.9 (keratin 78, gene 9)
- krt12.3 (keratin 12, gene 3)
- sack1h (scaffolding CK1 anchoring protein H)
- nefl (neurofilament light chain)
- tchp (trichoplein, keratin filament binding)
- nefm (neurofilament medium chain)
- macf1 (microtubule actin crosslinking factor 1)
- krt78.5 (keratin 78, gene 5)
- krt50 (keratin 50)
- krt78.8 (keratin 78, gene 8)
- krt78.7 (keratin 78, gene 7)
- nes (nestin)
- krt78.2 (keratin 78, gene 2)
- krt70 (keratin 70)
- krt54 (keratin 54)
- narf (nuclear prelamin A recognition factor)
- krt12.4 (Keratin 12, gene 4)
- LOC105946148 (keratin, type II cytoskeletal I)
- evpl (envoplakin)
- ina (internexin neuronal intermediate filament protein alpha)
- krt55 (keratin 55)
- vim (vimentin)
- krt17 (keratin 17)
- krt15.2 (keratin 15, type I gene 2)
- des.2 (desmin, gene 2)
- bfsp1 (beaded filament structural protein 1)
- bfsp2 (beaded filament structural protein 2)
- ouro1 (ouroboros 1)
- krt18 (keratin 18, type I, gene 1)
- krt20 (keratin 20)
- sync (syncoilin, intermediate filament protein)
- krt59 (keratin 59)
- LOC100495047 (microtubule-actin cross-linking factor 1)
- krt61 (keratin 61)
- krt34 (keratin 34)
- krt23 (keratin 23)
- krt80 (keratin 80, type II)
- krt56 (keratin 56)
- krt24 (keratin 24)
- krt7 (keratin 7)
